# MAFA (part 1 of 3)

Organism: Homo sapiens
Source: Harmonizome dataset MotifMap Predicted Transcription Factor Targets
Set type: transcription factor
Association: target gene-transcription factor associations predicted using known transcription factor binding site motifs
Measurement: association by computational motif search

v-maf avian musculoaponeurotic fibrosarcoma oncogene homolog A. MAFA is a transcription factor that binds RIPE3b, a conserved enhancer element that regulates pancreatic beta cell-specific expression of the insulin gene (INS; MIM 176730) (Olbrot et al., 2002 [PubMed 12011435]).[supplied by OMIM, Mar 2008] (NCBI Entrez Gene Database, 389692)

Genes (8549):
A1BG-AS1, A1CF, A2ML1, AACS, AAK1, AANAT, AARD, AARS2, AARSD1, AATF, ABAT, ABCA13, ABCA2, ABCA3, ABCA4, ABCA7, ABCA8, ABCB1, ABCB4, ABCB6, ABCB8, ABCB9, ABCC1, ABCC11, ABCC12,
ABCC13, ABCC3, ABCC4, ABCC5, ABCC5-AS1, ABCC6, ABCC8, ABCC9, ABCD3, ABCF2, ABCF3, ABCG1, ABCG2, ABCG4, ABHD12, ABHD14B, ABHD18, ABHD3, ABHD4, ABI2, ABI3BP, ABL1, ABLIM1, ABLIM2, ABR,
ABTB1, ABTB3, ACAA1, ACACA, ACACB, ACAD8, ACAD9, ACADL, ACADM, ACADS, ACADSB, ACADVL, ACAP3, ACBD4, ACBD5, ACBD6, ACE, ACER2, ACHE, ACKR5, ACOT11, ACOT12, ACOXL, ACP1, ACP2,
ACP4, ACP5, ACP6, ACR, ACSBG1, ACSF2, ACSL4, ACSL5, ACSL6, ACSM1, ACSS3, ACTA2, ACTG2, ACTL10, ACTL7A, ACTN1, ACTN2, ACTN3, ACTR1B, ACTR3B, ACTR5, ACTR8, ACTRT1, ACTRT2, ACVR1B,
ACVRL1, ACY1, ACY3, ACYP2, ADA, ADA2, ADAD2, ADAM11, ADAM12, ADAM18, ADAM20P1, ADAM22, ADAM23, ADAM29, ADAM32, ADAM33, ADAM3A, ADAM5, ADAM8, ADAMDEC1, ADAMTS1, ADAMTS12, ADAMTS13, ADAMTS14, ADAMTS15,
ADAMTS19, ADAMTS2, ADAMTS20, ADAMTS3, ADAMTS4, ADAMTS6, ADAMTS7, ADAMTS8, ADAMTS9, ADAMTSL1, ADAMTSL2, ADAMTSL3, ADAMTSL4, ADAP2, ADARB1, ADARB2, ADARB2-AS1, ADAT2, ADCK1, ADCK5, ADCY10, ADCY2, ADCY4, ADCY5, ADCY8,
ADCYAP1, ADCYAP1R1, ADD1, ADD2, ADGB, ADGRA1, ADGRA2, ADGRB1, ADGRB2, ADGRB3, ADGRD1, ADGRD2, ADGRE3, ADGRE5, ADGRF3, ADGRF5, ADGRG1, ADGRG2, ADGRG3, ADGRG4, ADGRG5, ADGRG7, ADGRL2, ADGRL3, ADGRV1,
ADH6, ADIG, ADIPOQ, ADIPOQ-AS1, ADIRF, ADISSP, ADM2, ADM5, ADORA1, ADORA2A, ADORA2A-AS1, ADORA2B, ADPGK, ADPRM, ADRA1A, ADRA2A, ADRA2B, ADRB2, ADRM1, ADSS1, ADTRP, AEBP1, AFDN, AFDN-DT, AFF1,
AFF2, AFF3, AFF4, AFG3L1P, AFM, AFP, AFTPH, AGA, AGAP1, AGAP2, AGAP3, AGBL1-AS1, AGBL3, AGBL4, AGMO, AGO4, AGPAT1, AGPAT4, AGPAT5, AGR2, AGRP, AGT, AGTR1, AGTR2, AGXT,
AGXT2, AHCY, AHCYL1, AHDC1, AHI1-DT, AHNAK, AHNAK2, AHRR, AHSG, AHSP, AIF1, AIF1L, AIFM3, AIRE, AK2, AK4, AK8, AK9, AKAP1, AKAP10, AKAP11, AKAP12, AKAP13, AKAP19, AKAP3,
AKAP4, AKAP6, AKAP8, AKAP9, AKIP1, AKIRIN1, AKNA, AKNAD1, AKR1A1, AKR1B1, AKR1B10, AKR1C3, AKR1D1, AKR7A2, AKR7A2P1, AKR7A3, AKR7L, AKT2, AKT3, AKTIP, ALCAM, ALDH1A3, ALDH1B1, ALDH1L1, ALDH3A2,
ALDH3B1, ALDH3B2, ALDH8A1, ALDH9A1, ALDOA, ALG13, ALG3, ALG5, ALG8, ALKAL2, ALKBH2, ALKBH6, ALLC, ALMS1, ALMS1P1, ALOX12B, ALOX5AP, ALOXE3, ALPI, ALPK1, ALPK3, ALPL, ALS2, ALX4, ALYREF,
AMACR, AMBP, AMBRA1, AMD1, AMDHD1, AMDHD2, AMELX, AMER1, AMH, AMHR2, AMIGO1, AMMECR1L, AMOT, AMPD1, AMPD2, AMPD3, AMPH, AMY2A, AMZ1, ANAPC11, ANAPC13, ANAPC15, ANAPC16, ANAPC2, ANAPC4,
ANAPC7, ANGPT1, ANGPT2, ANGPTL1, ANGPTL4, ANGPTL7, ANGPTL8, ANHX, ANK2, ANK3, ANKAR, ANKDD1A, ANKFN1, ANKFY1, ANKHD1, ANKHD1-EIF4EBP3, ANKIB1, ANKK1, ANKLE1, ANKLE2, ANKMY1, ANKRD10, ANKRD11, ANKRD13A, ANKRD13B,
ANKRD13D, ANKRD16, ANKRD20A19P, ANKRD22, ANKRD23, ANKRD26, ANKRD26P3, ANKRD28, ANKRD31, ANKRD36BP1, ANKRD39, ANKRD40CL, ANKRD44, ANKRD46, ANKRD49, ANKRD52, ANKRD54, ANKRD6, ANKRD61, ANKRD66, ANKS1A, ANO1, ANO2, ANO4, ANO6,
ANO9, ANP32B, ANP32CP, ANTXR1, ANXA2, ANXA2P3, ANXA3, ANXA4, ANXA9, AOAH, AOC2, AOC3, AOPEP, AOX1, AOX2P, AP1B1, AP1G1, AP2A1, AP2A2, AP2M1, AP2S1, AP3B1, AP3B2, AP3D1, AP4B1-AS1,
AP4E1, AP5M1, APAF1, APBA1, APBA2, APBA3, APBB1, APBB1IP, APBB2, APBB3, APC, APCDD1, APCDD1L, APCS, APEH, API5, APLP2, APMAP, APOC3, APOD, APOE, APOL1, APOL4, APOO, APOOL,
APP, APPL2, APRG1, AQP1, AQP10, AQP11, AQP2, AQP3, AQP4, AQP5, AQP6, AQP7, AQP8, AR, ARAP3, ARB2A, ARC, ARCN1, AREL1, ARF1, ARF5, ARFGAP1, ARFGAP2, ARFGAP3, ARFGEF1,
ARFGEF2, ARFGEF3, ARFIP1, ARFIP2, ARGLU1, ARGLU1-DT, ARHGAP1, ARHGAP10, ARHGAP15, ARHGAP17, ARHGAP18, ARHGAP19, ARHGAP19-SLIT1, ARHGAP20, ARHGAP21, ARHGAP22, ARHGAP23, ARHGAP24, ARHGAP27, ARHGAP28, ARHGAP29, ARHGAP30, ARHGAP33, ARHGAP36, ARHGAP39,
ARHGAP42, ARHGAP6, ARHGDIA, ARHGDIG, ARHGEF10, ARHGEF10L, ARHGEF12, ARHGEF15, ARHGEF16, ARHGEF17, ARHGEF18, ARHGEF2, ARHGEF26, ARHGEF28, ARHGEF3-AS1, ARHGEF4, ARHGEF5, ARHGEF7, ARHGEF9, ARID1A, ARID1B, ARID2, ARID3B, ARID4A, ARID4B,
ARID5A, ARID5B, ARL11, ARL15, ARL16, ARL2-SNX15, ARL3, ARL4C, ARL4D, ARL6IP6, ARMCX1, ARMCX3, ARMCX5, ARMH3, ARNT, ARNT2, ARPC1B, ARPC2, ARPP21, ARRDC1, ARRDC3-AS1, ARRDC4, ARSA, ARSI, ART3,
ART4, ART5, ARTN, ASAH1, ASAP1, ASAP1-IT1, ASAP2, ASAP3, ASB1, ASB12, ASB14, ASB16, ASCC1, ASCC2, ASCC3, ASCL2, ASCL4, ASCL5, ASH2L, ASIC1, ASIC3, ASIC4, ASL, ASNS, ASPA,
ASPH, ASPHD2, ASPN, ASPSCR1, ASS1, ASTN1, ASXL1, ASZ1, ATCAY, ATF3, ATF4, ATF5, ATF6B, ATF7IP, ATF7IP2, ATG2A, ATG4B, ATG4D, ATG9A, ATL1, ATM, ATMIN, ATN1, ATOH1, ATOSA,
ATOSB, ATP10B, ATP10D, ATP11A, ATP11C, ATP13A1, ATP13A2, ATP13A4, ATP13A5, ATP1A1, ATP1A2, ATP1A4, ATP1B2, ATP23, ATP2A1, ATP2A2, ATP2B2, ATP2B3, ATP2B4, ATP2C1, ATP2C2, ATP4A, ATP4B, ATP5F1A, ATP5F1C,
ATP5F1E, ATP5MC1, ATP5ME, ATP5MF, ATP5MF-PTCD1, ATP5PD, ATP5PO, ATP6AP2, ATP6V0A1, ATP6V0C, ATP6V0D1, ATP6V1C2, ATP6V1E2, ATP8A2, ATP9B, ATPAF2, ATRAID, ATRNL1, ATXN1, ATXN10, ATXN2, ATXN2L, ATXN7, ATXN7L1, ATXN7L2,
ATXN7L3B, AUH, AUP1, AURKAIP1, AURKAP1, AURKB, AUTS2, AVIL, AVL9, AVP, AXDND1, AXIN2, AXL, AZI2, B3GALNT1, B3GALT1, B3GALT5, B3GAT1, B3GAT1-DT, B3GAT2, B3GNT1, B3GNT2, B3GNT5, B3GNT7, B3GNT8,
B3GNT9, B4GALNT1, B4GALNT3, B4GALNT4, B4GALT2, B4GALT3, B4GALT4, B4GALT5, B9D2, BAALC, BABAM2, BACE1, BACE2, BACH2, BAD, BAG3, BAHD1, BAIAP2, BAIAP2-DT, BAIAP2L1, BAMBI, BANCR, BANF2, BANK1, BAP1,
BARX1, BARX2, BASP1, BASP1-AS1, BATF3, BAZ1B, BAZ2A, BAZ2B, BBLN, BBS12, BBS4, BBS7, BBS9, BBX, BCAM, BCAN, BCAR3, BCAS3, BCAT2, BCL11A, BCL2L1, BCL2L10, BCL2L11, BCL2L13, BCL2L15,
BCL2L2, BCL2L2-PABPN1, BCL3, BCL6, BCL6B, BCL9, BCO2, BCOR, BCORL1, BCR, BCRP3, BCYRN1, BDH1, BDH2, BDNF-AS, BEAN1, BEND2, BEND3, BEND4, BEND6, BEST1, BEX3, BEX4, BEX5, BFSP2,
BGN, BHLHA9, BHLHE22, BHLHE40, BHLHE40-AS1, BHLHE41, BHMT2, BICC1, BICD1, BICDL1, BICRAL, BID, BIN1, BIN3, BIRC2, BIRC5, BLID, BLK, BLOC1S1, BLOC1S6, BLTP1, BLTP2, BLTP3A, BLTP3B, BLZF1,
BMAL1, BMAL2, BMF, BMP1, BMP2K, BMP7, BMP8B, BMPER, BMPR1B, BMPR2, BMX, BNC2, BNIP2, BNIP3L, BNIP5, BOC, BOD1L1, BOLA1, BOP1, BORCS8, BPI, BPIFA1, BPIFA2, BPIFB1, BPIFB2,
BPIFB3, BPIFC, BRCC3, BRD2, BRD3, BRD4, BRD7, BRD8, BRDT, BRF1, BRICD5, BRMS1, BRPF3, BRSK2, BRWD1-AS1, BRWD3, BSDC1, BSG, BSN, BSN-DT, BSPRY, BTAF1, BTBD19, BTBD3, BTBD7,
BTBD8, BTF3L4, BTG3, BTG4, BTK, BTN2A1, BUB1, BUB3, BZW1, C10orf71, C10orf90, C11orf42, C11orf68, C11orf71, C11orf86, C11orf87, C11orf96, C12orf42, C12orf43, C12orf75, C12orf76, C15orf32, C15orf62, C16orf46, C16orf89,
C17orf58, C17orf75, C18orf32, C18orf54, C18orf63, C19orf25, C19orf67, C19orf73, C1orf115, C1orf21, C1orf226, C1orf50, C1orf87, C1orf94, C1QB, C1QL1, C1QL2, C1QL4, C1QTNF1, C1QTNF12, C1QTNF7, C1QTNF9B, C1R, C2, C20orf144,
C20orf173, C20orf202, C20orf96, C21orf91, C22orf31, C22orf39, C2CD2, C2CD3, C2CD4B, C2CD4D, C2orf68, C2orf72, C2orf76, C2orf80, C2orf81, C3orf18, C3orf49, C3orf52, C3orf70, C4BPA, C4B_2, C4orf33, C4orf51, C5, C5AR2,
C5orf15, C5orf24, C5orf63, C6orf132, C6orf15, C6orf58, C7orf25, C7orf33, C7orf57, C8G, C8orf48, C8orf76, C9orf50, C9orf85, CA10, CA13, CA2, CA4, CA5B, CA6, CA7, CA8, CABIN1, CABP1, CABYR,
CACHD1, CACNA1B, CACNA1C, CACNA1D, CACNA1E, CACNA1G, CACNA1G-AS1, CACNA1H, CACNA1I, CACNA1S, CACNA2D4, CACNB1, CACNB2, CACNB3, CACNG4, CACNG5, CACNG6, CACNG7, CACUL1, CADM1, CADM2, CADM3, CADPS2, CALB1, CALB2,
CALD1, CALHM5, CALHM6, CALML3, CALML6, CALN1, CAMK1G, CAMK2A, CAMK2G, CAMKK1, CAMKK2, CAMLG, CAMP, CAMSAP2, CAMTA1, CAMTA2, CAND2, CAP1, CAP2, CAPG, CAPN10, CAPN11, CAPN13, CAPN14, CAPN2,
CAPN3, CAPN5, CAPN8, CAPN9, CAPRIN1, CAPZB, CARD10, CARD14, CARD18, CARD9, CARINH, CARMIL1, CARMIL3, CARNS1, CARS1, CARS2, CASC3, CASD1, CASKIN2, CASP1, CASP16P, CASP2, CASP4, CASP7, CASP8,
CAST, CASTOR1, CASZ1, CATSPER2, CATSPER2P1, CATSPER3, CATSPERB, CATSPERT, CAV1, CAV2, CAVIN1, CBFA2T3, CBLL1, CBLN1, CBLN2, CBLN4, CBX2, CBX5, CBX6, CBY3, CC2D1B, CCAR1, CCAT1, CCDC102B, CCDC106,
CCDC12, CCDC124, CCDC13, CCDC13-AS1, CCDC136, CCDC138, CCDC14, CCDC144BP, CCDC144CP, CCDC146, CCDC150, CCDC152, CCDC154, CCDC158, CCDC159, CCDC167, CCDC170, CCDC171, CCDC177, CCDC180, CCDC191, CCDC197, CCDC198, CCDC200, CCDC25,
CCDC28B, CCDC33, CCDC39, CCDC40, CCDC43, CCDC54, CCDC60, CCDC63, CCDC71, CCDC73, CCDC74B, CCDC78, CCDC81, CCDC85A, CCDC88B, CCDC88C, CCDC90B, CCDC91, CCDC92, CCDC93, CCDC9B, CCHCR1, CCK, CCKAR, CCKBR,
CCL1, CCL11, CCL13, CCL15, CCL18, CCL19, CCL2, CCL20, CCL23, CCL25, CCL3, CCL3L1, CCL3L3, CCL4, CCL7, CCN1, CCN4, CCN5, CCND2, CCND3, CCNE1, CCNE2, CCNH, CCNJ, CCNK,
CCNL2, CCNQ, CCNT2, CCR10, CCR2, CCR5, CCR6, CCR9, CCRL2, CCSER1, CCSER2, CCT3, CCT4, CCT6A, CD109, CD177, CD1A, CD1C, CD1E, CD207, CD22, CD244, CD247, CD248, CD274,
CD276, CD2AP, CD34, CD36, CD3D, CD3G, CD40LG, CD44, CD47, CD48, CD58, CD68, CD69, CD70, CD72, CD79A, CD79B, CD80, CD81, CD86, CD96, CDA, CDAN1, CDC14A, CDC14B,
CDC16, CDC20, CDC25C, CDC26, CDC42BPB, CDC42EP3, CDC42P3, CDC50CP, CDC5L, CDC7, CDCA3, CDCP2, CDH1, CDH10, CDH13, CDH16, CDH20, CDH22, CDH23, CDH24, CDH26, CDH4, CDH5, CDH7, CDH9,
CDHR1, CDHR2, CDHR3, CDHR4, CDHR5, CDIN1, CDK10, CDK11B, CDK14, CDK15, CDK16, CDK20, CDK4, CDK5RAP2, CDKAL1, CDKL2, CDKL3, CDKL4, CDKL5, CDKN1C, CDR3, CDRT7, CDS1, CDS2, CDV3,
CDX1, CDYL2, CEACAM16, CEACAM3, CEACAM4, CEBPB, CEBPD, CEBPE, CEBPG, CECR2, CECR3, CELA1, CELF1, CELF2, CELF4, CELF5, CELF6, CELSR1, CELSR3, CENATAC, CENPM, CENPP, CENPQ, CENPT, CENPV,
CEP104, CEP120, CEP126, CEP128, CEP152, CEP164, CEP170B, CEP192, CEP295, CEP350, CEP41, CEP55, CEP57, CEP57L1, CEP68, CEP76, CEP85, CEP89, CEPT1, CERNA1, CERS1, CERS4, CERS5, CERS6, CES1,
CES1P1, CES1P2, CES2, CETN3, CFAP119, CFAP161, CFAP210, CFAP298, CFAP299, CFAP410, CFAP47, CFAP65, CFAP70, CFAP73, CFAP91, CFAP92, CFAP95, CFAP97D1, CFB, CFC1B, CFDP1, CFH, CFL1P1, CFLAR, CFP,
CFTR, CGA, CGREF1, CGRRF1, CHAC2, CHAD, CHAT, CHCHD1, CHCHD3, CHD1L, CHD2, CHD3, CHD5, CHD6, CHD7, CHD8, CHFR, CHGA, CHI3L1, CHI3L2, CHIAP2, CHID1, CHIT1, CHKB, CHKB-CPT1B,
CHL1, CHM, CHML, CHMP2B, CHMP4A, CHMP4B, CHMP5, CHMP7, CHN1, CHN2, CHODL, CHP1, CHRD, CHRDL2, CHRFAM7A, CHRM4, CHRM5, CHRNA1, CHRNA2, CHRNA3, CHRNA4, CHRNA5, CHRNA7, CHRNA9, CHRNB3,
CHRNB4, CHST1, CHST11, CHST12, CHST15, CHST8, CHSY3, CHTF18, CHURC1, CHURC1-FNTB, CIAO1, CIAO2A, CIAO2B, CIAPIN1, CIBAR1, CIBAR1-DT, CIDEA, CIDEB, CIDECP1, CIITA, CIMAP1C, CIMAP3, CIMIP1, CIMIP2B, CIMIP2C,
CIMIP4, CIMIP5, CINP, CISH, CITED1, CIZ1, CKM, CLASP1, CLASP2, CLASRP, CLCA3P, CLCN1, CLCN2, CLCN3, CLCN5, CLCNKA, CLDN10-AS1, CLDN14, CLDN16, CLDN18, CLDN2, CLDN20, CLDN24, CLDN25, CLDN5,
CLDN9, CLDND2, CLEC16A, CLEC18A, CLEC18B, CLEC18C, CLEC2L, CLEC3A, CLEC7A, CLIC5, CLIP1, CLIP4, CLK1, CLK2, CLK3, CLK4, CLLU1, CLMP, CLN3, CLN5, CLN6, CLNS1A, CLPB, CLPSL2, CLPTM1,
CLRN1, CLRN2, CLRN3, CLSTN2, CLTA, CLTB, CLTCL1, CLU, CLUH, CLVS1, CLVS2, CLYBL, CMC1, CMC2, CMC4, CMIP, CMPK2, CMTM1, CMTM8, CNBD1, CNDP2, CNGA1, CNGA3, CNGB1, CNIH2,
CNKSR2, CNNM3, CNNM4, CNOT1, CNOT10, CNOT2, CNOT3, CNOT6, CNOT6L, CNPPD1, CNRIP1, CNTLN, CNTN1, CNTN2, CNTN3, CNTN4, CNTN5, CNTNAP2, CNTNAP4, CNTRL, COA6, COASY, COBL, COCH, COG1,
COG2, COG3, COG4, COG5, COG8, COIL, COL12A1, COL13A1, COL14A1, COL16A1, COL17A1, COL18A1, COL18A1-AS2, COL19A1, COL1A1, COL1A2, COL27A1, COL28A1, COL3A1, COL4A5, COL4A6, COL5A1, COL6A1, COL6A3, COL6A5,
COL7A1, COL8A1, COL8A2, COL9A1, COL9A3, COLEC10, COLEC11, COLEC12, COLGALT2, COMMD1, COMMD10, COMMD5, COMMD9, COMP, COMT, COMTD1, COP1, COPB2, COPG2, COPS5, COPS7B, COPS9, COPZ1, COPZ2, COQ10A,
COQ8A, COQ8B, CORO1A, CORO1B, CORO2B, CORO6, CORO7, CORO7-PAM16, CORT, COTL1, COX17, COX20, COX4I1, COX6B2, COX7A1, COX8C, COXFA4L2, CP, CPA2, CPA4, CPA5, CPAMD8, CPB2-AS1, CPE, CPEB1,
CPEB2, CPED1, CPLX3, CPNE2, CPNE4, CPNE5, CPNE6, CPNE8, CPO, CPOX, CPSF1, CPSF3, CPT1B, CPT1C, CPXCR1, CPZ, CR2, CRABP2, CRACD, CRADD, CRAMP1, CRAT, CREB3, CREB3L1, CREB3L2,
CREB5, CREBL2, CREG1, CREM, CRHBP, CRHR1, CRHR2, CRIP1, CRIP2, CRIP3, CRIPTO3, CRISP2, CRISPLD1, CRK, CRKL, CRLS1, CROCC, CRPPA, CRTAC1, CRTAM, CRTC1, CRTC3, CRYAA, CRYAB, CRYBA2,
CRYBA4, CRYBB3, CRYBG2, CRYGS, CRYL1, CRYM, CRYZL1, CSAD, CSDC2, CSDE1, CSF1, CSF1R, CSF2, CSF2RB, CSGALNACT1, CSHL1, CSK, CSMD1, CSMD2, CSMD3, CSN3, CSNK1A1P1, CSNK1D, CSNK1E, CSNK1G3,
CSNK2A1, CSNK2A2, CSNK2B, CSPG4, CSPG5, CSPP1, CSRNP1, CSRNP3, CSRP1, CSRP2, CSRP3, CST11, CST13P, CST2, CST7, CST8, CSTF2T, CSTF3, CSTL1, CT62, CTCF, CTCFL, CTDSP1, CTF1, CTHRC1,
CTIF, CTLA4, CTNNA1, CTNNA2, CTNNA3, CTNNAL1, CTNNB1, CTNNBIP1, CTNNBL1, CTNND2, CTPS1, CTRB2, CTSC, CTSE, CTSF, CTSG, CTSH, CTSK, CTSZ, CTTN, CTTNBP2NL, CTU2, CTXN2, CTXN3, CUBN,
CUEDC1, CUEDC2, CUL2, CUL7, CUL9, CUX2, CWC15, CX3CL1, CXCL12, CXCL14, CXCL6, CXCR1, CXCR3, CXCR5, CXCR6, CXorf58, CXXC4, CXXC5, CYB561A3, CYB561D1, CYB5D1, CYB5R1, CYB5R2, CYBA, CYBC1,
CYBRD1, CYCSP52, CYFIP1, CYFIP2, CYLD, CYP11A1, CYP19A1, CYP1A1, CYP1A2, CYP20A1, CYP21A2, CYP26A1, CYP26B1, CYP27B1, CYP2A13, CYP2C8, CYP2D6, CYP2E1, CYP2F1, CYP2J2, CYP2S1, CYP2W1, CYP46A1, CYP4A11, CYP4A22,
CYP4B1, CYP4F12, CYP4F3, CYP4F8, CYP4V2, CYP4X1, CYP8B1, CYRIB, CYSLTR2, CYTH4, CYTIP, CYYR1, DAAM1, DAAM2, DAB1, DAB2, DAB2IP, DACH2, DACT3, DACT3-AS1, DAGLB, DAO, DAOA-AS1, DAPK1, DAPK2,
DAPP1, DAW1, DAXX, DBF4, DBH-AS1, DBI, DBIL5P, DBNDD1, DBNDD2, DBNL, DBP, DBR1, DBX1, DBX2, DCAF10, DCAF17, DCAF4, DCAF5, DCAKD, DCBLD1, DCBLD2, DCC, DCDC1, DCHS2, DCLK1,
DCLK2, DCLRE1C, DCP1A, DCP1B, DCPS, DCST1, DCST2, DCTN1-AS1, DCTN3, DCTN6, DCUN1D1, DCUN1D3, DCUN1D4, DCXR, DDA1, DDAH1, DDB1, DDB2, DDC, DDHD1, DDHD2, DDI2, DDIT3, DDR1, DDRGK1,
DDT, DDX11, DDX12P, DDX17, DDX18, DDX20, DDX23, DDX24, DDX25, DDX31, DDX41, DDX42, DDX55, DDX56, DEAF1, DEFB1, DEFB103A, DEFB105A, DEFB107B, DEFB110, DEFB112, DEFB115, DEFB118, DEFB121, DEFB123,
DEFB126, DEFB129, DEFB132, DEFB133, DEFB134, DEFB135, DEGS2, DEK, DELE1, DELEC1, DENND10P1, DENND1A, DENND1B, DENND2B, DENND2C, DENND3, DENND4C, DENND5A, DENND5B, DEPDC4, DEPDC5, DEPP1, DERA, DERL1, DERL2,
DESI2, DET1, DEXI, DFFA, DGAT2L6, DGCR2, DGCR6L, DGCR8, DGKA, DGKD, DGKE, DGKG, DGKK, DGKZ, DHDDS, DHH, DHRS1, DHRS11, DHRS12, DHRS4, DHRS4L2, DHRS7, DHRS7B, DHRS7C, DHRS9,
DHTKD1, DHX30, DHX32, DHX36, DHX38, DIAPH1, DIAPH2, DIAPH3, DIAPH3-AS2, DICER1, DICER1-AS1, DIMT1, DIO1, DIO3OS, DIP2A, DIP2A-IT1, DIP2B, DIP2C, DIPK1A, DIPK2A, DIRAS2, DIS3L, DISC2, DISP1, DISP2,
DISP3, DIXDC1, DKK3, DLC1, DLEC1, DLEU1, DLEU2, DLEU7, DLG1, DLG2, DLG3, DLG4, DLG5, DLGAP1, DLGAP1-AS1, DLGAP2, DLGAP3, DLGAP4, DLL1, DLL3, DLL4, DLX4, DLX5, DLX6-AS1, DMAC2,
DMAC2L, DMAP1, DMBT1, DMC1, DMD, DMKN, DMPK, DMRT1, DMRTC1, DMTF1, DMTN, DMWD, DMXL2, DNAAF1, DNAAF10, DNAAF11, DNAAF5, DNAAF6, DNAAF9, DNAH1, DNAH11, DNAH17, DNAH2, DNAH3, DNAH5,
DNAH6, DNAH8, DNAH9, DNAI2, DNAI3, DNAI4, DNAI7, DNAJA1P5, DNAJA3, DNAJA4, DNAJB1, DNAJB12, DNAJB2, DNAJB4, DNAJB8-AS1, DNAJB9, DNAJC10, DNAJC11, DNAJC14, DNAJC17, DNAJC2, DNAJC25, DNAJC25-GNG10, DNAJC5G, DNAJC6,
DNAJC7, DNAJC9-AS1, DNAL4, DNALI1, DNASE1, DNER, DNHD1, DNM1, DNM1P35, DNM2, DNM3, DNMT1, DNMT3A, DNMT3B, DNMT3L, DNPEP, DNPH1, DOC2B, DOCK1, DOCK10, DOCK2, DOCK3, DOCK5, DOCK7, DOCK9,
DOK1, DOK2, DOK3, DOK4, DOK6, DOK7, DONSON, DOP1A, DOP1B, DOT1L, DPCD, DPEP2, DPEP3, DPF1, DPF3, DPH1, DPM1, DPP10, DPP3, DPY19L1, DPY19L1P1, DPY19L3, DPY19L4, DPYD, DPYSL3,
DPYSL4, DPYSL5, DRAM1, DRAM2, DRC3, DRC9, DRD4, DRG1, DRG2, DRGX, DRP2, DSC2, DSC3, DSCAM, DSCAM-IT1, DSCAML1, DSCR9, DSE, DSG1, DSG2, DST, DSTN, DSTYK, DTD1, DTNA,
DTNB, DTNBP1, DTX1, DTX2, DTX3, DTX4, DUS1L, DUS3L, DUSP15, DUSP18, DUSP2, DUSP22, DUSP29, DUSP5, DUSP6, DUSP7, DUSP9, DVL2, DVL3, DYM, DYNC1I1, DYNC1I2, DYNC1LI1, DYNC2I2, DYNLRB1,
DYNLRB2, DYNLT1, DYRK1A, DYRK1B, DYRK2, DYRK3, DYRK4, DYSF, DZIP3, E2F3, E2F4, E2F5, EBF1, EBF2, EBF3, EBF4, EBLN1, ECE2, ECEL1, ECHDC2, ECI1, ECM1, ECM2, ECSCR, ECT2,
ECT2L, EDA, EDARADD, EDC3, EDC4, EDDM3B, EDEM3, EDN2, EED, EEF1D, EEF1DP3, EEF1E1, EEF2K, EFCAB11, EFCAB14, EFCAB14-AS1, EFCAB3, EFCAB6, EFCAB9, EFEMP2, EFHC1, EFHD1, EFHD2, EFNA5, EFNB3,
EFR3B, EGF, EGFEM1P, EGFL7, EGFLAM, EGFR, EGR2, EGR4, EHD1, EHF, EHHADH, EHMT2, EI24, EIF1AX, EIF2AK2, EIF2AK4, EIF2B1, EIF2B5, EIF2D, EIF3E, EIF3H, EIF3I, EIF4EBP3, EIF4ENIF1, EIF5,
EIF5A2, EIF5B, EIF6, ELAPOR1, ELAVL2, ELAVL4, ELF4, ELFN1, ELFN2, ELK4, ELMO1, ELMO2, ELMOD3, ELN, ELOA, ELOVL1, ELOVL4, ELOVL5, ELP4, ELP6, EMC1, EMC8, EME1, EMG1, EMILIN1,
EMILIN3, EML1, EML4, EML6, EMP1, EMP2, EMSY, EN1, EN2, ENC1, ENDOD1, ENDOU, ENGASE, ENO1-AS1, ENO3, ENO4, ENOPH1, ENOSF1, ENOX1, ENOX2, ENPEP, ENTPD3, ENTPD4, ENTPD6, ENTPD7,
ENTR1, ENTREP1, ENY2, EOGT, EOLA1, EOLA2, EP400, EPAS1, EPB41, EPB41L1, EPB41L2, EPB41L4A, EPB41L4B, EPCAM, EPDR1, EPG5, EPHA1, EPHA2, EPHA4, EPHA6, EPHA7, EPHB1, EPHB4, EPHB6, EPHX2,
EPN1, EPN2, EPN2-AS1, EPN2-IT1, EPN3, EPO, EPOP, EPRS1, EPS15L1, EPS8L3, EPX, ERAL1, ERAP2, ERBB2, ERBB3, ERBIN, ERC1, ERCC2, ERCC3, ERCC5, ERCC6L, ERCC6L2-AS1, ERCC8, EREG, ERFE,
ERG, ERGIC1, ERGIC2, ERICH2, ERLIN2, ERMN, ERO1A, ERO1B, ERRFI1, ERVK13-1, ESAM, ESCO1, ESCO2, ESD, ESPL1, ESPN, ESPNL, ESR1, ESR2, ESRG, ESRP1, ESRRA, ESRRB, ESRRG, ESS2,
ESYT1, ESYT3, ETAA1, ETF1, ETFA, ETFRF1, ETHE1, ETNK1, ETNK2, ETS1, ETS2, ETV1, ETV2, ETV4, ETV6, EVC, EVC2, EVI2B, EVI5L, EVL, EWSAT1, EWSR1, EXD3, EXOC1, EXOC3L2,
EXOC3L4, EXOC6, EXOC6B, EXOC7, EXOG, EXOSC10, EXOSC2, EXOSC5, EXOSC7, EXOSC9, EXT1, EXT2, EXTL1, EXTL3, EYA2, EYA3, EYA4, EZH1, EZH2, F5, FAAH, FABP1, FABP3, FABP6, FADS1,
FADS2, FADS3, FADS6, FAH, FAIM2, FAM107B, FAM110A, FAM114A1, FAM120A, FAM120B, FAM120C, FAM124A, FAM131A, FAM131B, FAM131C, FAM133B, FAM135A, FAM138C, FAM13A, FAM13C, FAM149B1, FAM151B, FAM156A, FAM162A, FAM163A,
FAM163B, FAM168A, FAM170A, FAM174C, FAM177A1, FAM178B, FAM180A, FAM180B, FAM181A, FAM181B, FAM184A, FAM186B, FAM187B, FAM193A, FAM193B, FAM194C, FAM199X, FAM204A, FAM20B, FAM216B, FAM217A, FAM219B, FAM220A, FAM221B, FAM222A,
FAM229B, FAM236A, FAM25A, FAM3C, FAM47E, FAM50B, FAM53B, FAM76A, FAM78B, FAM81B, FAM90A27P, FAM91A1, FANCA, FANCI, FANK1, FANK1-AS1, FAP, FAR1, FAR2, FARS2, FARSB, FAS, FASN, FASTK, FASTKD1,
FASTKD3, FASTKD4, FAT2, FAT3, FAT4, FATE1, FBF1, FBL, FBLN1, FBN2, FBP1, FBRS, FBRSL1, FBXL2, FBXL21P, FBXL6, FBXL7, FBXL9P, FBXO11, FBXO15, FBXO2, FBXO21, FBXO24, FBXO25, FBXO28,
FBXO34, FBXO36, FBXO39, FBXO44, FBXO48, FBXO8, FBXO9, FBXW2, FBXW4, FBXW4P1, FBXW9, FCAMR, FCER1G, FCF1, FCGR1A, FCGR1CP, FCGR2A, FCGR2B, FCGR2C, FCGRT, FCHO2, FCMR, FCN1, FCRL2, FCSK,
FDFT1, FDX1, FDX2, FDXR, FER1L4, FER1L5, FER1L6, FERD3L, FERMT1, FERMT3, FES, FETUB, FEV, FEZ1, FFAR1, FFAR3, FGD3, FGD4, FGD5, FGD6, FGF10, FGF18, FGF4, FGF5, FGF6,
FGF8, FGFBP3, FGFR1, FGFR2, FGFR3, FGFR4, FGG, FGGY, FGR, FH, FHAD1, FHDC1, FHIP1A, FHIP2B, FHIT, FHL1, FHL2, FHOD3, FIBCD1, FIBP, FICD, FILIP1, FILIP1L, FITM1, FJX1,
FKBP10, FKBP11, FKBP14, FKBP15, FKBP1A, FKBP1B, FKBP2, FKBP5, FKBP6, FKBP7, FKBP8, FKBP9, FKRP, FKSG29, FLACC1, FLCN, FLI1, FLII, FLJ16124, FLJ33581, FLJ41941, FLJ42102, FLJ42351, FLJ42627, FLJ44635,
FLJ45513, FLJ46284, FLNB, FLNC, FLOT2, FLRT1, FLRT2, FLT1, FLT4, FLVCR2, FLYWCH1, FMN1, FMNL1, FMNL2, FMNL3, FMO1, FMO4, FMO5, FMO6P, FN1, FNBP1, FNDC1, FNDC7, FNIP2, FOCAD,
FOS, FOSB, FOXA1, FOXB1, FOXB2, FOXD3, FOXF1, FOXI1, FOXJ3, FOXL1, FOXL2, FOXN1, FOXN2, FOXN3-AS1, FOXN3-AS2, FOXO3, FOXO4, FOXP1, FOXP2, FOXR2, FOXRED1, FOXS1, FPGS, FPR3, FRA10AC1,
FRAS1, FREM3, FREY1, FRMD3, FRMD4A, FRMD4B, FRMD5, FRMD6, FRMD6-AS2, FRMPD1, FRMPD4, FRS2, FRY, FRYL, FRZB, FSAF1, FSD1L, FSHR, FSIP2, FSTL3, FTL, FURIN, FUS, FUT2BP, FUT6,
FUT8, FUZ, FXR1, FXYD4, FXYD5, FYN, FYRD1, FZD4, FZD8, G6PC1, G6PC2, GAB1, GABARAPL1, GABARAPL2, GABBR1, GABBR2, GABPA, GABPB1, GABPB2, GABRA2, GABRA6, GABRB2, GABRB3, GABRE, GABRP,
GAD1, GAD2, GADD45A, GADD45GIP1, GAK, GAL3ST3, GALK1, GALK2, GALNT10, GALNT14, GALNT15, GALNT17, GALNT2, GALNT6, GALNT7, GALNT9, GALR2, GALR3, GAN, GANAB, GAP43, GAPDH, GAPT, GARIN1A, GARIN1B,
GARIN6, GARNL3, GAS2, GAS2L2, GAS2L3, GASK1A, GAST, GATA1, GATA2, GATA4, GATD1, GBA1, GBA2, GBA3, GBE1, GBF1, GBP3, GBP5, GBP7, GBX1, GC, GCH1, GCKR, GCLM, GCNT1,
GCNT7, GCOM1, GCSAM, GCSH, GDA, GDF10, GDF11, GDF5, GDF7, GDI2, GDNF-AS1, GDPD2, GDPD4, GDPD5, GDPGP1, GEMIN4, GEMIN7, GET3, GFI1B, GFM2, GFOD2, GFPT2, GFRA1, GFRAL, GFUS,
GGA1, GGACT, GGCT, GGH, GGNBP2, GGT1, GGT5, GGT7, GGTA1P, GH2, GHITM, GHR, GHRHR, GHRL, GID8, GIGYF1, GIMAP1, GIMAP1-GIMAP5, GIMAP5, GIMAP6, GIMAP8, GINM1, GINS2, GIPC1, GIT2,
GJA10, GJA4, GJA8, GJA9, GJB2, GJB3, GJB4, GJB5, GJB7, GJC1, GJD2, GJD4, GK, GK2, GKN1, GLA, GLB1, GLB1L3, GLCCI1, GLDN, GLG1, GLI2, GLIPR1, GLIPR1L1, GLIPR1L2,
GLIS1, GLIS2, GLIS3, GLOD4, GLOD5, GLP1R, GLRA1, GLRX3, GLS, GLT8D1, GLYCAM1, GLYCTK, GMDS, GMFB, GMPR2, GNA13, GNAI2, GNAL, GNAS, GNAT2, GNB2, GNB5, GNG12, GNG13, GNG2,
GNG3, GNG4, GNGT1, GNGT2, GNL2, GNPAT, GNPTAB, GNRH2, GOLGA1, GOLGA2, GOLGA3, GOLGA5, GOLGA7B, GOLPH3, GOLT1B, GORAB, GORASP2, GOSR1, GOT1, GOT1L1, GOT2, GPA33, GPAA1, GPAM, GPAT3,
GPATCH2, GPATCH2L, GPATCH4, GPBAR1, GPBP1, GPC2, GPC5, GPD1, GPHRA, GPI, GPLD1, GPM6B, GPN3, GPR107, GPR137, GPR137B, GPR137C, GPR148, GPR152, GPR156, GPR157, GPR158, GPR15LG, GPR160, GPR161,
GPR17, GPR173, GPR174, GPR176, GPR19, GPR21, GPR31, GPR34, GPR35, GPR37, GPR37L1, GPR52, GPR55, GPR61, GPR63, GPR65, GPR83, GPR85, GPR87, GPR88, GPRASP1, GPRASP2, GPRASP3, GPRC5A, GPRC5B,
GPRC5C, GPRC5D, GPRIN2, GPRIN3, GPS1, GPS2, GPSM1, GPSM2, GPT, GPT2, GPX1, GPX2, GPX5, GPX8, GRAMD1A, GRAMD1B, GRAMD1C, GRAMD2B, GRAMD4, GRAP2, GREB1, GREB1L, GREM1, GREP1, GRHL3,
GRHPR, GRIA1, GRIA3, GRIA4, GRID1, GRIK1, GRIK1-AS1, GRIK2, GRIK3, GRIK4, GRIK5, GRIN1, GRIN2A, GRIN2C, GRIN2D, GRIN3A, GRIPAP1, GRK1, GRK2, GRK6, GRM1, GRM2, GRM3, GRM4, GRM5,
GRM5-AS1, GRM7, GRM8, GRN, GRP, GRPEL1, GSAP, GSC2, GSDMD, GSEC, GSKIP, GSN, GSPT2, GSS, GSTA2, GSTA3, GSTA5, GSTCD, GSTM1, GSTM2, GSTM3, GSTM4, GSTM5, GSTO2, GSTT1,
GSTT4, GSX2, GTF2A1, GTF2A1L, GTF2B, GTF2E2, GTF2F1, GTF2IRD1, GTF3C1, GTF3C2, GTF3C3, GTPBP10, GTPBP4, GTPBP8, GTSF1, GUCA2A, GUCA2B, GUCY1A1, GUCY1B1, GUCY1B2, GUCY2C, GUCY2D, GUF1, GUK1, GUSB,
GYG1, GYS1, GZMA, GZMB, GZMK, H1-8, H2AC2P, H2AZ2, H2BC20P, H2BC4, H3-3B, H3C10, H4C1, H4C14, HAAO, HABP2, HABP4, HACE1, HACL1, HACL2, HADH, HAGH, HAMP, HAND1, HAND2,
HAPLN2, HAPLN3, HAPSTR1, HARS2, HAUS3, HAUS6, HAUS7, HBA1, HBBP1, HBD, HBG1, HBG2, HBP1, HCFC1, HCFC1R1, HCG25, HCLS1, HCN3, HCP5, HCRT, HCRTR2, HDAC1, HDAC10, HDAC4, HDAC7
